# PMC6027299 F2

Organism: Homo sapiens
Source: Enrichr library PFOCR Pathways 2023
Set type: genes read from a pathway figure of a published paper
Resource: https://pfocr.wikipathways.org/

Genes (28):
- TMPO (thymopoietin)
- SMC2 (structural maintenance of chromosomes 2)
- STMN1 (stathmin 1)
- OPA1 (OPA1 mitochondrial dynamin like GTPase)
- PASK (PAS domain containing serine/threonine kinase)
- TONSL (tonsoku like, DNA repair protein)
- KIF23 (kinesin family member 23)
- CENPU (centromere protein U)
- FANCI (FA complementation group I)
- LRP6 (LDL receptor related protein 6)
- CENPK (centromere protein K)
- RRM2 (ribonucleotide reductase regulatory subunit M2)
- MTHFD2 (methylenetetrahydrofolate dehydrogenase (NADP+ dependent) 2, methenyltetrahydrofolate cyclohydrolase)
- TOP2A (DNA topoisomerase II alpha)
- PCNA (proliferating cell nuclear antigen)
- PROSER1 (proline and serine rich 1)
- CLSPN (claspin)
- ANLN (anillin, actin binding protein)
- RIPK2 (receptor interacting serine/threonine kinase 2)
- BID (BH3 interacting domain death agonist)
- TTK (TTK protein kinase)
- PRKDC (protein kinase, DNA-activated, catalytic subunit)
- EXO1 (exonuclease 1)
- TYMS (thymidylate synthetase)
- SKP2 (S-phase kinase associated protein 2)
- CENPN (centromere protein N)
- DTL (denticleless E3 ubiquitin protein ligase adapter)
- HJURP (Holliday junction recognition protein)

Study: PMC6027299
